# purine ribonucleotide catabolic process (GO:0009154)

Organism: Caenorhabditis elegans
Source: WormEnrichr library GO Biological Process GeneRIF Predicted zscore
Set type: genes predicted for the term from their co-expression with genes already linked to it

Genes (200):
ncx-4, amt-3, slo-2, marc-5, jip-1, dgk-3, syd-1, Y9C2UA.1, Y54G2A.26, F57C7.4, apt-9, pitp-1, twk-2, abts-3, lec-3, npr-16, K02F2.5, C34F6.10, T12A7.2, VM106R.1, inx-1, mec-1, cpna-5, unc-10, kin-2,
gfrl-1, unc-58, nep-2, T28D6.4, unc-13, cest-19, ckr-2, mpz-1, nlg-1, tbc-16, T04C9.1, aex-3, nep-11, kcc-2, scd-2, hif-1, kin-29, tag-180, unc-73, aat-5, jnk-1, mgl-3, fmil-1, tent-5, unc-14,
tom-1, lev-10, pll-1, olrn-1, mca-3, rgs-6, mig-39, clh-2, sad-1, gar-2, unc-103, mgl-2, pde-1, pdfr-1, tmc-1, npr-2, exp-2, camt-1, rig-6, F21D12.3, nep-26, unc-36, slo-1, unc-2, dop-2,
nca-2, dgk-1, T23F2.2, seb-3, gbb-2, gpa-7, ptl-1, mfsd-6, H10E21.5, cla-1, glb-24, unc-79, trp-2, xbx-5, gpr-158, unc-80, rga-6, srsy-2, nkb-1, DH11.5, T28D6.5, kin-1, mef-2, sipa-1, ptp-3,
B0198.3, tax-6, pde-4, gbb-1, kcnl-3, prhg-1, kvs-3, frpr-9, unc-49, cab-1, shl-1, dmsr-8, rbf-1, rpy-1, nrsn-1, lgc-56, egl-10, unc-7, ceh-18, unc-41, frm-8, F32B5.7, pghm-1, cha-1, dnbp-1,
ilcr-1, nlp-14, ncs-2, unc-53, lin-2, F10E7.9, madd-4, tyra-3, ace-2, kcnl-1, egl-19, unc-31, arcp-1, unc-9, unc-104, unc-25, ida-1, che-12, dgk-5, unc-64, ccb-1, unc-18, T13H5.1, lim-9, gpcp-1,
rimb-1, egl-8, ZC581.9, Y73F8A.5, F54G2.1, ptp-1, cdka-1, acy-3, unc-43, lge-1, ubc-17, dop-5, unc-77, nhr-88, C26D10.6, H11E01.3, tpa-1, lin-14, saeg-1, dmsr-1, nep-21, dpf-1, exc-7, C03H5.6, bug-1,
unc-16, lgc-39, klp-4, dyn-1, W05F2.7, clip-1, eat-4, frm-3, egl-2, zfh-2, jph-1, qui-1, glc-3, snt-4, sbt-1, trk-1, F28E10.1, rhgf-1, daf-5, pde-6, egl-21, plc-1, tmem-132, nrx-1, K05F1.6
